KIAA1199
Homo sapiens, miEAA, NPInter mature

microRNAs (3):
hsa-miR-29a-3p hsa-miR-29b-2-5p hsa-miR-29c-3p
